# cellular response to cGMP

Organism: Rattus norvegicus
Source: Gene Ontology annotations
Aspect: biological process
Evidence codes: IDA direct assay; IEA electronic annotation; IEP expression pattern; ISO sequence orthology; ISS sequence or structural similarity

Any process that results in a change in state or activity of a cell (in terms of movement, secretion, enzyme production, gene expression, etc.) as a result of a cGMP (cyclic GMP, guanosine 3',5'-cyclophosphate) stimulus.

Genes annotated directly (8):
- Pde2a (phosphodiesterase 2A): involved in, ISS; ISO
- Hcn2 (hyperpolarization activated cyclic nucleotide gated potassium and sodium channel 2): involved in, IEA; ISO
- Serpine1 (serpin family E member 1): involved in, IEP PMID:9812917
- Rapgef2 (Rap guanine nucleotide exchange factor 2): involved in, ISS; ISO
- Slc6a4 (solute carrier family 6 member 4): involved in, IDA PMID:17310063
- Pde3a (phosphodiesterase 3A): involved in, IEA; ISO
- Hcn4 (hyperpolarization activated cyclic nucleotide-gated potassium channel 4): involved in, ISO
- Npr2 (natriuretic peptide receptor 2): involved in, ISO

Identifier: GO:0071321
Synonyms: cellular response to 3',5' cGMP; cellular response to 3',5'-cGMP; cellular response to cyclic GMP; cellular response to guanosine 3',5'-cyclophosphate
Parent terms: is a response to cGMP; is a cellular response to nitrogen compound; is a cellular response to oxygen-containing compound
